Organism: Homo sapiens
Source: miEAA, miRTarBase mature

microRNAs (2):
hsa-miR-26b-5p hsa-miR-335-5p

microRNA set: CELA3B
